Organism: Homo sapiens
Source: KEA3, STRING.bind library
Content: physical partners from STRING

Interacting proteins (25):
- AKT1 (AKT serine/threonine kinase 1)
- AKT2 (AKT serine/threonine kinase 2)
- AKT3 (AKT serine/threonine kinase 3)
- ATF4 (activating transcription factor 4)
- CAB39 (calcium binding protein 39)
- CAB39L (calcium binding protein 39 like)
- CAMKK1 (calcium/calmodulin dependent protein kinase kinase 1)
- CAMKK2 (calcium/calmodulin dependent protein kinase kinase 2)
- COP1 (COP1 E3 ubiquitin ligase)
- OXSR1 (oxidative stress responsive kinase 1)
- PRKAB1 (protein kinase AMP-activated non-catalytic subunit beta 1)
- PRKAB2 (protein kinase AMP-activated non-catalytic subunit beta 2)
- PRKAG1 (protein kinase AMP-activated non-catalytic subunit gamma 1)
- PRKAG2 (protein kinase AMP-activated non-catalytic subunit gamma 2)
- PRKAG3 (protein kinase AMP-activated non-catalytic subunit gamma 3)
- SESN1 (sestrin 1)
- SLC2A10 (solute carrier family 2 member 10)
- SLC2A12 (solute carrier family 2 member 12)
- SLC2A13 (solute carrier family 2 member 13)
- SLC2A6 (solute carrier family 2 member 6)
- SLC2A8 (solute carrier family 2 member 8)
- SMAD3 (SMAD family member 3)
- STK39 (serine/threonine kinase 39)
- STRADA (STE20 related adaptor alpha)
- STRADB (STE20 related adaptor beta)

Kinase: TRIB3 (tribbles pseudokinase 3)
